Organism: Homo sapiens
Source: miEAA, miRBase Seed family mature

microRNAs (1):
- hsa-miR-10523-5p

microRNA set: ACAAUGA
